# myelodysplastic syndrome

Organism: Rattus norvegicus
Source: Rat Genome Database disease ontology annotations
Evidence codes: ISO sequence orthology; ISS sequence or structural similarity

A bone marrow cancer that is characterized by under production of white blood cells, red blood cells and platelets.

Genes annotated directly (76):
- Acsl6 (acyl-CoA synthetase long-chain family member 6): ISO from ClinVar
- Ankrd26 (ankyrin repeat domain 26): ISO from ClinVar PMID:21211618
- Arpc1b (actin related protein 2/3 complex, subunit 1B): treatment, ISO PMID:22608605
- Asxl1 (ASXL transcriptional regulator 1): ISO from OMIM; ISO from ClinVar PMID:16199547; ISO PMID:23099237; 3 more | disease progression, ISO PMID:21576631 | treatment, ISO PMID:24045501
- Atrx (ATRX, chromatin remodeler): ISO from CTD PMID:19157545
- Bcl2l10 (Bcl2-like 10): susceptibility, ISO PMID:24047476 | treatment, ISO PMID:21760590
- Bmi1 (BMI1 proto-oncogene, polycomb ring finger): ISO from CTD PMID:24571310
- Cd40 (CD40 molecule): ISO PMID:17805323
- Cdkn1b (cyclin-dependent kinase inhibitor 1B): ISO PMID:9171997
- Cdkn2a (cyclin-dependent kinase inhibitor 2A): severity, ISO PMID:20658957
- Cdkn2b (cyclin-dependent kinase inhibitor 2B): ISO from CTD PMID:17294728; ISO PMID:20658957 | disease progression, ISO PMID:23683424 | treatment, ISO PMID:17611569
- Cflar (CASP8 and FADD-like apoptosis regulator): ISO PMID:14562111; ISO from CTD PMID:16105982
- Csf3r (colony stimulating factor 3 receptor): ISO PMID:12670333 | disease progression, ISO PMID:15644419
- Ctnna1 (catenin alpha 1): ISO from CTD PMID:17330099
- Dapk1 (death associated protein kinase 1): ISO from CTD PMID:19874806
- Ddx41 (DEAD-box helicase 41): ISO from ClinVar PMID:25741868
- Ddx42 (DEAD-box helicase 42): ISO PMID:16211284
- Dlk1 (delta like non-canonical Notch ligand 1): ISO from CTD PMID:18575777
- Dnmt1 (DNA methyltransferase 1): ISO from CTD PMID:32431489
- Dnmt3a (DNA methyltransferase 3 alpha): ISO from CTD PMID:32431489 | disease progression, ISO PMID:21415852; ISO PMID:22066015
- Dnmt3b (DNA methyltransferase 3 beta): ISO from CTD PMID:32431489
- Epo (erythropoietin): ISO from CTD PMID:12670338
- Ercc2 (ERCC excision repair 2, TFIIH core complex helicase subunit): ISO PMID:25154760 | disease progression, ISO PMID:26482462
- Etv6 (ETS variant transcription factor 6): ISO PMID:12203785; ISO PMID:18476590; ISO PMID:9171997
- Ezh2 (enhancer of zeste 2 polycomb repressive complex 2 subunit): ISO from CTD PMID:20601954 | severity, ISO PMID:21125401; ISO PMID:22869879
- Fas (Fas cell surface death receptor): ISO PMID:15686130; ISO PMID:9557605
- Faslg (Fas ligand): ISO PMID:15686130; ISO PMID:9557605
- Fcgr3a (Fc gamma receptor 3A): ISO PMID:24264604
- Flt3 (Fms related receptor tyrosine kinase 3): ISO from ClinVar PMID:22417203
- Gata1 (GATA binding protein 1): ISO PMID:15572684; ISO from CTD PMID:28963909; ISS from MouseDO | disease progression, ISO PMID:17570514 | severity, ISO PMID:12145700
- Gata2 (GATA binding protein 2): ISO from ClinVar PMID:20040766; ISO from CTD PMID:21892158 | severity, ISO PMID:12145700 | susceptibility, ISO from OMIM
- Gfi1 (growth factor independent 1 transcriptional repressor): ISO PMID:18371060
- Gnb1 (G protein subunit beta 1): ISO from CTD; ISO from OMIM
- Gstm1 (glutathione S-transferase mu 1): susceptibility, ISO PMID:16620556 | treatment, ISO PMID:15595630
- Gstp1 (glutathione S-transferase pi 1): susceptibility, ISO PMID:23278642
- Gstt1 (glutathione S-transferase theta 1): ISO PMID:8569364 | disease progression, ISO PMID:23859717
- Hdac1 (histone deacetylase 1): ISO from CTD PMID:28963909
- Hfe (homeostatic iron regulator): ISO PMID:12624489; ISO from CTD PMID:17001480
- Idh1 (isocitrate dehydrogenase (NADP(+)) 1): disease progression, ISO PMID:24936872
- Idh2 (isocitrate dehydrogenase (NADP(+)) 2): ISO from ClinVar PMID:20171147
- Ikzf1 (IKAROS family zinc finger 1): ISO from ClinVar PMID:28492532
- Il1b (interleukin 1 beta): ISO PMID:10697556
- Itgb3 (integrin subunit beta 3): ISO PMID:16121636
- Kmt2e (lysine methyltransferase 2E): ISO PMID:18952892
- Kras (KRAS proto-oncogene, GTPase): ISO from CTD PMID:27992414
- Lgr6 (leucine-rich repeat-containing G protein-coupled receptor 6): ISO from CTD PMID:32215045
- Lpin2 (lipin 2): ISO from ClinVar PMID:17576681
- Lyl1 (LYL1, basic helix-loop-helix family member): ISO from CTD PMID:16094422
- Mefv (MEFV innate immunity regulator, pyrin): susceptibility, ISO PMID:22351163
- Mtrr (5-methyltetrahydrofolate-homocysteine methyltransferase reductase): susceptibility, ISO PMID:18774170
- Myc (MYC proto-oncogene, bHLH transcription factor): ISO from CTD PMID:10914558
- Nbeal2 (neurobeachin-like 2): ISO from ClinVar PMID:21765411
- Nras (NRAS proto-oncogene, GTPase): ISO from ClinVar PMID:17332249 | disease progression, ISO PMID:23708912
- Plcb1 (phospholipase C beta 1): ISO from CTD PMID:19805378 | severity, ISO PMID:16820933 | treatment, ISO PMID:21109771
- Pmepa1 (prostate transmembrane protein, androgen induced 1): ISO from CTD PMID:32215045
- Pramex1 (PRAME like, X-linked 1): ISO PMID:24763007
- Prf1 (perforin 1): ISO from ClinVar PMID:25741868
- Rap1gap (Rap1 GTPase-activating protein): ISO PMID:18551404
- Runx1 (RUNX family transcription factor 1): ISO from ClinVar PMID:18723428; ISO from CTD PMID:27992414 | disease progression, ISO PMID:17910630
- Samd9 (sterile alpha motif domain containing 9): ISO from ClinVar PMID:25741868; ISO from CTD PMID:27182967
- Sf3b1 (splicing factor 3b, subunit 1): ISO from CTD; ISO from OMIM; ISO from ClinVar PMID:21909114; 1 more
- Slc22a5 (solute carrier family 22 member 5): ISO PMID:12802501
- Smpd3 (sphingomyelin phosphodiesterase 3): ISO from CTD PMID:18283525
- Sphk1 (sphingosine kinase 1): ISO from CTD PMID:18283525
- Srsf11 (serine and arginine rich splicing factor 11): ISO PMID:24244432
- Srsf2 (serine and arginine rich splicing factor 2): ISO PMID:23280334; ISS from MouseDO
- Stag2 (STAG2 cohesin complex component): ISO from CTD PMID:27992414
- Tert (telomerase reverse transcriptase): ISO PMID:24844605; ISO from ClinVar PMID:25741868 | severity, ISO PMID:19270495
- Tet2 (tet methylcytosine dioxygenase 2): ISO from OMIM; ISO from CTD PMID:19483684; ISO PMID:20693430 | severity, ISO PMID:23099237
- Tlr2 (toll-like receptor 2): ISO from CTD PMID:28963909
- Tnf (tumor necrosis factor): ISO PMID:10697556 | disease progression, ISO PMID:15888251
- Tp53 (tumor protein p53): ISO from CTD PMID:27992414 | disease progression, ISO PMID:24836762; ISO PMID:25412846 | treatment, ISO PMID:24043769; ISO PMID:25573287
- U2af1 (U2 small nuclear RNA auxiliary factor 1): ISO from CTD PMID:22158538
- Xrcc1 (X-ray repair cross complementing 1): ISO PMID:26482462
- Zfpm2 (zinc finger protein, multitype 2): ISO PMID:15705784
- Zrsr2 (zinc finger (CCCH type), RNA binding motif and serine/arginine rich 2): ISO PMID:22343920; ISO PMID:25586593; ISO from CTD PMID:27992414; 2 more

Genes annotated directly: ISS from MouseDO (9):
Atg7, Bap1, Crebbp, Egr1, Macroh2a1, Mybl2, Npm1, Polg, Samd9l

Shown not to apply (5):
- Gstt1 : no association, ISO PMID:9164324
- Mdm2 (MDM2 proto-oncogene): no association, ISO PMID:22668018
- Nqo1 (NAD(P)H quinone dehydrogenase 1): no association, ISO PMID:23643325
- Tp53 : no association, ISO PMID:22668018
- Xrcc1 : no association, ISO PMID:26482462

Further genes annotated to more specific terms (36):
- Abcb7 (ATP binding cassette subfamily B member 7)
- Adh5 (alcohol dehydrogenase 5 (class III), chi polypeptide)
- Alad (aminolevulinate dehydratase)
- Alas2 (5'-aminolevulinate synthase 2)
- Arsa (arylsulfatase A)
- Birc5 (baculoviral IAP repeat-containing 5)
- C3 (complement C3)
- C5 (complement C5)
- Calr (calreticulin)
- Cfb (complement factor B)
- Cxcr4 (C-X-C motif chemokine receptor 4)
- Flt3lg (Fms related receptor tyrosine kinase 3 ligand)
- Gdf15 (growth differentiation factor 15)
- Glrx5 (glutaredoxin 5)
- Hscb (HscB mitochondrial iron-sulfur cluster co-chaperone)
- Hspa9 (heat shock protein family A (Hsp70) member 9)
- Lars2 (leucyl-tRNA synthetase 2, mitochondrial)
- mt-Atp6 (ATP synthase 6, mitochondrial)
- mt-Co1 (cytochrome c oxidase I, mitochondrial)
- Piga (phosphatidylinositol glycan anchor biosynthesis, class A)
- Pigt (phosphatidylinositol glycan anchor biosynthesis, class T)
- Pus1 (pseudouridine synthase 1)
- RT1-Ba (RT1 class II, locus Ba)
- RT1-Bb (RT1 class II, locus Bb)
- Slc11a2 (solute carrier family 11 member 2)
- Slc19a2 (solute carrier family 19 member 2)
- Slc25a38 (solute carrier family 25, member 38)
- Sod2 (superoxide dismutase 2)
- Srp72 (signal recognition particle 72)
- Tbxas1 (thromboxane A synthase 1)
- Tcn2 (transcobalamin 2)
- Tfrc (transferrin receptor)
- Trnt1 (tRNA nucleotidyl transferase 1)
- Txnrd3 (thioredoxin reductase 3)
- Yars2 (tyrosyl-tRNA synthetase 2)
- Ybx1 (Y box binding protein 1)

Identifier: DOID:0050908
Synonyms: dysmyelopoietic syndrome; dysmyelopoietic syndromes; hematopoetic myelodysplasia; hematopoetic myelodysplasias; MDS; myelodysplastic syndromes
Parent terms: is a syndrome; is a bone marrow cancer
Child terms with annotated genes: paroxysmal nocturnal hemoglobinuria (7); AMED syndrome (1); alpha-thalassemia myelodysplasia syndrome (1); Refractory Anemia (32); Bone Marrow Failure Syndrome 1 (1); Primary Lymphedema with Myelodysplasia (2); Monosomy 7 Myelodysplasia and Leukemia Syndrome (2)
